Organism: Drosophila melanogaster
Source: FlyBase gene groups

Members (16):
alpha-Est3, Est-6, Nrt, alpha-Est1, alpha-Est8, CG4382, Ace, CG12869, alpha-Est5, Nlg2, Gli, Jhedup, CG5397, CG45002, Glt, alpha-Est9

Gene group: S9 non-peptidase homologs (S9-NPH)
Identifier: FBgg0001504
Parent terms: subgroup of Serine-type non-peptidase homologs (S-NPH); subgroup of Peptidase family s9 (S9)
